# autosomal recessive intellectual developmental disorder 65

Organism: Saccharomyces cerevisiae S288C
Source: Alliance of Genome Resources disease annotations
Evidence codes: IEA electronic annotation

An autosomal recessive intellectual developmental disorder that has material basis in homozygous or compound heterozygous mutation in the KDM5B gene on chromosome 1q32.

Associated genes (1):
- JHD2 (histone demethylase): implicated via orthology, IEA based on KDM5B (Hsa)

Identifier: DOID:0081226
Synonyms: INTELLECTUAL DISABILITY, AUTOSOMAL RECESSIVE 65; KDM5B-related condition; KDM5B-RELATED DISORDERS; Mental Retardation, Autosomal Recessive 65; MRT65
Parent terms: is a autosomal recessive intellectual developmental disorder
